Organism: Homo sapiens
Source: miEAA, GO Annotations indirect mature

microRNAs (92):
hsa-miR-1-3p, hsa-miR-10b-5p, hsa-miR-1224-3p, hsa-miR-1234-3p, hsa-miR-1249-5p, hsa-miR-125a-3p, hsa-miR-132-3p, hsa-miR-149-3p, hsa-miR-150-5p, hsa-miR-155-5p, hsa-miR-15a-5p, hsa-miR-15b-5p, hsa-miR-16-5p, hsa-miR-186-3p, hsa-miR-193b-3p, hsa-miR-195-5p, hsa-miR-19a-3p, hsa-miR-19b-3p, hsa-miR-203b-3p, hsa-miR-204-3p, hsa-miR-21-5p, hsa-miR-218-5p, hsa-miR-298, hsa-miR-30a-3p, hsa-miR-3150b-3p,
hsa-miR-3187-3p, hsa-miR-3192-5p, hsa-miR-3194-5p, hsa-miR-324-3p, hsa-miR-335-5p, hsa-miR-3663-5p, hsa-miR-374b-3p, hsa-miR-378a-5p, hsa-miR-3934-5p, hsa-miR-424-5p, hsa-miR-4314, hsa-miR-4421, hsa-miR-4435, hsa-miR-4454, hsa-miR-4485-5p, hsa-miR-4510, hsa-miR-4524a-5p, hsa-miR-4524b-5p, hsa-miR-4635, hsa-miR-4646-5p, hsa-miR-4680-5p, hsa-miR-4701-5p, hsa-miR-4728-5p, hsa-miR-4763-5p, hsa-miR-4784,
hsa-miR-484, hsa-miR-497-5p, hsa-miR-503-5p, hsa-miR-5089-5p, hsa-miR-5197-3p, hsa-miR-548s, hsa-miR-5699-3p, hsa-miR-588, hsa-miR-6127, hsa-miR-6129, hsa-miR-6130, hsa-miR-6133, hsa-miR-615-3p, hsa-miR-619-5p, hsa-miR-640, hsa-miR-646, hsa-miR-6506-5p, hsa-miR-6731-5p, hsa-miR-6747-3p, hsa-miR-6760-5p, hsa-miR-6778-3p, hsa-miR-6785-5p, hsa-miR-6790-3p, hsa-miR-6797-5p, hsa-miR-6821-3p,
hsa-miR-6838-5p, hsa-miR-6843-3p, hsa-miR-6848-3p, hsa-miR-6849-3p, hsa-miR-6873-5p, hsa-miR-6883-5p, hsa-miR-7-5p, hsa-miR-7107-5p, hsa-miR-711, hsa-miR-7158-3p, hsa-miR-764, hsa-miR-8085, hsa-miR-8088, hsa-miR-877-3p, hsa-miR-9-5p, hsa-miR-93-5p, hsa-miR-9500

microRNA set: mitochondrion distribution (GO:0048311)
